Organism: Rattus norvegicus
Source: miEAA, miRWalk GO mature

microRNAs (5):
- rno-let-7a-5p
- rno-miR-18a-5p
- rno-miR-494-3p
- rno-miR-1-3p
- rno-miR-146a-5p

microRNA set: GO0006366 transcription from rna polymerase ii promoter
